GO term: fatty-acyl-CoA catabolic process
Species: Caenorhabditis elegans
Database: Gene Ontology annotations
Description: The chemical reactions and pathways resulting in the breakdown of a fatty-acyl-CoA, any derivative of coenzyme A in which the sulfhydryl group is in thiolester linkage with a fatty-acyl group.
Identifier: GO:0036115
Synonyms: fatty-acyl-CoA breakdown; fatty-acyl-CoA catabolism; fatty-acyl-CoA degradation
Parent terms: is a fatty-acyl-CoA metabolic process; is a sulfur compound catabolic process; is a purine-containing compound catabolic process; is a nucleoside phosphate catabolic process; is a fatty acid derivative catabolic process
Child terms with annotated genes: propionyl-CoA catabolic process (1)
Aspect: biological process
Evidence codes: ISS sequence or structural similarity

Genes annotated directly (1):
- fitm-2 (Acyl-coenzyme A diphosphatase FITM2): involved in, ISS

Further genes annotated to more specific terms (1):
mmcm-1
